Organism: Rattus norvegicus
Source: Alliance of Genome Resources disease annotations
Evidence codes: IEA electronic annotation

Associated genes (1):
- Cd81 (Cd81 molecule): implicated via orthology, IEA based on CD81 (Hsa)

Disease: common variable immunodeficiency 6
A common variable immunodeficiency that has material basis in homozygous mutation in the CD81 gene on chromosome 11p.
Identifier: DOID:0081149
Synonyms: ANTIBODY DEFICIENCY DUE TO CD81 DEFECT; CD81-RELATED CONDITION; CVID6
Parent terms: is a autosomal recessive disease; is a common variable immunodeficiency
